GM1 gangliosidosis
Caenorhabditis elegans, Alliance of Genome Resources disease annotations

A gangliosidosis that is characterized by progressive destruction of nerve cells in the brain and spinal cord and that has material basis in mutations in the gene encoding beta-galactosidase-1 (GLB1) resulting in build up of GM1 ganglioside.

Identifier: DOID:3322
Synonyms: Beta-Galactosidase-1 (GLB1) Deficiency; beta galactosidase 1 deficiency; Beta Galactosidase 1 Deficiency Disease; beta Galactosidase Deficiency; Beta Galactosidosis; Deficiencies, GLB1
Parent terms: is a gangliosidosis
Child terms with annotated genes: GM1 gangliosidosis type 3 (1); GM1 gangliosidosis type 2 (1); GM1 gangliosidosis type 1 (1)
Evidence codes: IEA electronic annotation

Associated genes (2):
- bgal-1 (Beta-galactosidase): implicated via orthology, IEA based on GLB1 (Hsa), Glb1 (Mmu)
- bgal-2 (Glycoside hydrolase 35 catalytic domain-containing protein): implicated via orthology, IEA based on Glb1 (Mmu)
